Organism: Homo sapiens
Source: TFLink, small- and large-scale evidence

Targets (578):
AASDH, ABCF1, ABHD10, ABT1, ACTMAP, ADCK1, ADNP2, AFF1, AFF4, AFTPH, AGBL5, AHDC1, AK5, ALDH4A1, ALG1, ALOXE3, AMDHD2, ANAPC5, ANG, ANK2, ANKMY2, ANKRD12, AOPEP, AP5Z1, APEX1,
APOO, ARL6IP6, ARPC4, ARPC4-TTLL3, ASB7, ATAD2, ATG101, ATG13, ATG3, ATP6V0B, ATP6V0D1, ATP6V1C1, ATP6V1G1, ATP6V1H, AURKAIP1, B4GAT1, BACH1, BAG5, BASP1, BAX, BCAR3, BCL6, BET1L, BIRC2, BIRC5,
BLOC1S1, BPGM, BRF2, BSG, BZW1, BZW2, C10orf90, C19orf47, C2orf42, C4orf36, C6orf62, CACUL1, CAMKMT, CATSPERD, CCDC107, CCDC174, CCDC184, CCDC43, CCDC82, CCDC97, CDC45, CDCA3, CDCA7L, CDIPT, CDK16,
CDK4, CDK8, CDKN1B, CENPN, CEP162, CEP192, CEP290, CEP95, CEPT1, CFAP418, CHEK1, CHERP, CIAO3, CIT, CIZ1, CLCN6, CLCN7, CLEC16A, CLN3, CLPP, CLPTM1, CLTC, CLU, CMC2, CMSS1,
CNIH2, CNKSR3, CNOT11, COA5, COA8, COMMD6, COMMD8, COMMD9, COPS7A, COQ10B, COX4I1, CPED1, CPSF2, CRLS1, CSGALNACT2, CSNK1D, CTNNBL1, CTNS, CTSA, CUEDC1, CUL2, CUTA, CWF19L2, CYB5D2, CYCS,
CZIB, DAAM1, DAP3, DCAF8, DCLRE1C, DDI2, DDX23, DDX5, DDX54, DGAT2, DGCR6L, DHX35, DLAT, DLD, DMAC2L, DMXL1, DNAAF3, DNAAF5, DNAI7, DNAJB1, DNAJC13, DNAJC19, DNAJC8, DNTTIP1, DOHH,
DOK1, DPH5, DPP9, DPY30, DRAM2, DSCC1, DVL2, DYM, E4F1, EED, EEF1D, EEF1G, EEF2, EFCAB7, EFHC1, EID2B, EIF3B, EIF3D, EIF3K, EIF4A2, ELP3, EMC8, EMP1, ENC1, EPRS1,
ETFRF1, EWSR1, FAAP100, FAHD1, FAM133B, FAM229B, FAM53C, FBXO31, FBXO33, FDFT1, FEM1B, FH, FKBP15, FKTN, FLCN, FMC1, FNBP4, FNDC3A, FOS, FRAT1, FRAT2, FRG1, FUS, G6PC3, GABARAPL1,
GADD45B, GALNS, GBA1, GET4, GGCX, GLA, GLMP, GLOD4, GNAI3, GNL3, GNS, GOLGA7, GOLM2, GPR173, GPSM3, GRN, GSDME, GTF2H1, GTF3C3, GTPBP6, GUCD1, GUSB, H2AC4, H4C1, HAGH,
HARBI1, HAUS8, HAX1, HDAC2, HDAC4, HEXA, HEXIM1, HJV, HM13, HMGN4, HMGXB4, HNRNPH2, HOXB7, HPS5, HRCT1, HS2ST1, HSPA6, HSPBAP1, HTATSF1, HTD2, HYAL2, IARS1, IFT122, IFT52, IGF2BP3,
ILF2, ILF3, IMP4, IPO4, IPO8, ISLR2, ITFG1, ITGA7, ITGB3BP, JRK, JRKL, KAT5, KCTD10, KDM4C, KDSR, KIAA2013, KIFBP, KLHL12, KLHL21, KNL1, LACTB, LAMP1, LASP1, LEO1, LINS1,
LONP1, LOXL3, LRP3, LRP6, LRRC41, LSG1, LSM4, LTA4H, LTBP1, LUC7L2, MAP1LC3A, MAP1LC3B, MAP4K1, MAPK6, MARCHF8, MBD3L1, MBD4, MBTD1, MCOLN1, MCRIP2, MCTS1, MED16, MEMO1, METTL13, METTL15,
METTL26, METTL3, MFSD1, MGME1, MKS1, MORC2, MPC1, MRFAP1, MRFAP1L1, MRM3, MROH8, MRPL13, MRPL15, MRPS14, MRPS16, MRPS18A, MTBP, MTERF3, MTHFR, MVP, MYL12B, MYNN, MYO9A, MYO9B, MZF1,
NAA30, NAALADL2, NAGPA, NAPA, NCOA5, NCOA7, NDUFB1, NDUFS5, NDUFS7, NEMF, NEURL2, NEURL4, NOAZFP, NOCT, NOL6, NPM1, NPTN, NR1H2, NR6A1, NRDE2, NSMCE2, NTMT1, NTNG1, NUDT9, NUF2,
NUP54, OSGEP, OXR1, P2RX4, PAMR1, PARP2, PAXBP1, PAXIP1, PBRM1, PCNX4, PDPR, PDSS2, PDXDC1, PFDN4, PHAF1, PHKB, PHRF1, PIGK, PIK3R3, PIP4P1, PKN2, PLAA, PLD3, PLEKHG2, PLOD1,
PLXDC1, PMP22, PNN, POLG, POLR1A, POLR1G, POLR2L, POLR3E, POR, PPEF1, PPP1R13L, PPP5C, PPP6R1, PPP6R3, PRDM8, PREPL, PRKCE, PRKCI, PRMT5, PRPF40A, PSIP1, PSMA1, PSMB3, PSMB6, PSMF1,
PTCD3, PTDSS1, PUM1, PUM3, RAB11A, RAD52, RAD9A, RALBP1, RALGAPA1, RBM25, RBM33, RBM39, REXO4, RFC3, RGS5, RHBDD3, RHOBTB3, RIC8A, RIMOC1, RIOK2, RITA1, RNASE11, RNASE4, RNASEK, RNASEK-C17orf49,
RNF111, RNF24, RNF34, RNF7, RNPS1, RPA2, RPL23, RPL3, RPN2, RPP14, RPS15, RPS16, RPS29, RPS3A, RPS5, RPUSD4, RRAGB, RRAGC, RSRP1, SACM1L, SELENOF, SELENOW, SENP8, SGO1, SGTA,
SH3BP5L, SHF, SHPK, SIRAL1, SLC25A37, SLC25A44, SLC31A1, SLC35A5, SLC35B2, SLC35E2B, SLC36A1, SLC38A7, SLC44A1, SLC49A4, SLFN5, SMARCC2, SMC3, SMCR8, SNRPA, SNRPB, SNRPD3, SNX21, SNX5, SNX8, SOCS5,
SOD2, SPG21, SPNS1, SPPL3, SQOR, STK35, STMN1, STX4, SUMF1, SUPT5H, TADA3, TAF11, TAF13, TAF5, TAFAZZIN, TBC1D23, TBC1D8, TCP11L2, TERF1, TGDS, TIA1, TIGD5, TIMM23, TLN2, TMEM127,
TMEM259, TMEM260, TMEM273, TMEM50A, TMTC3, TOMM7, TOP3A, TPP1, TRAPPC2L, TREX1, TRIM41, TRIM47, TRPM8, TSEN2, TSPAN4, TTI2, TUBE1, TXLNA, TXNDC15, TXNL1, UBE2I, UBE2Q1, UBE3B, UBR1, UBXN4,
UFD1, UNC50, UQCC6, UQCRC2, UQCRH, USP3, USP5, USP9X, UTP14A, UTP18, UTP25, UVRAG, VAMP8, VCAN, VIM, VMA22, VPS11, VPS13B, VPS33A, VTI1A, VWA8, WASHC2A, WASHC2C, WASHC5, WBP4,
WDR7, WDR74, WDR81, WFDC3, WRAP53, WWP2, YBX1, YLPM1, YY1AP1, ZBTB40, ZC3H15, ZDHHC2, ZDHHC6, ZEB1, ZFAND5, ZMAT2, ZNF219, ZNF263, ZNF292, ZNF34, ZNF446, ZNF45, ZNF507, ZNF839, ZNF862,
ZNHIT6, ZZEF1, ZZZ3

Transcription factor: GUCY1B1 (guanylate cyclase 1 soluble subunit beta 1)
